Organism: Drosophila melanogaster
Source: TFLink, small- and large-scale evidence

Targets (41):
alien, AQP, Atox1, Bet5, bin3, c12.1, c12.2, C15, CG10237, CG10237-RC, CG11145, CG11145-RA, CG1275, CG14244, CG14786-RA, CG33632, CG42245, CG42245-RA, CG42806-RB, CG4627, CG6420, CG8249, CG9784, Elp5, Epg5,
Gs1, Lrpprc2, MEP-1, Nrg, p53, Ppcs, puc, raskol, RpS3A, Sap47, speck, Tango5, Try29F, Ttc7, tun, WUN-like

Transcription factor: Zaf1 (ZAD and Architectural Function 1)
